GO term: MUB1-RAD6-UBR2 ubiquitin ligase complex
Species: Schizosaccharomyces pombe
Database: Gene Ontology annotations
Description: A ubiquitin ligase complex consisting of MUB1, RAD6 and UBR2 components. It ubiquitinates, and targets for destruction, the RPN4 transcription factor, which upregulates the proteasome genes. The binding of MUB1 may position the RPN4 ubiquitylation site proximal to the Ubiquitin-RAD6 thioester and allow the transfer of Ubiquitin from RAD6 to RPN4. One of its components, MUB1, is a short-lived protein ubiquitinated by the UBR2-RAD6 ubiquitin conjugating enzyme.
Identifier: GO:1990304
Parent terms: is a intracellular protein-containing complex; is a transferase complex
Aspect: cellular component
Evidence codes: IBA biological aspect of ancestor

Genes annotated directly (1):
- mub1 (MYND-type zinc finger protein Mub1): part of, IBA
